Organism: Mus musculus
Source: Alliance of Genome Resources disease annotations
Evidence codes: IEA electronic annotation; TAS traceable author statement

Associated genes (13):
- Ccn1 (cellular communication network factor 1): implicated, TAS (Ccn1<tm1Lfl>) PMID:17023674
- Mks1 (MKS transition zone complex subunit 1): implicated, TAS (Mks1<avc6>) PMID:20511334
- Creld1 (cysteine-rich with EGF-like domains 1): implicated via orthology, IEA based on CRELD1 (Hsa)
- Gata4 (GATA binding protein 4): implicated via orthology, IEA based on GATA4 (Hsa)
- Glyr1 (glyoxylate reductase 1 homolog (Arabidopsis)): implicated, TAS (Glyr1<em1Dsr>) PMID:35182466
- Gata6 (GATA binding protein 6): implicated via orthology, IEA based on GATA6 (Hsa)
- Ift172 (intraflagellar transport 172): implicated, TAS (Ift172<avc1>) PMID:20511334
- Bmp4 (bone morphogenetic protein 4): implicated, TAS PMID:12975322; TAS (Bmp4<tm3.1Blh>) PMID:12975322
- avc3: implicated, TAS (avc3) PMID:20511334
- Ptcra (pre T cell antigen receptor alpha): implicated, TAS (pta) PMID:15548583
- Dnah11 (dynein, axonemal, heavy chain 11): implicated, TAS (Dnah11<avc4>) PMID:20511334
- l11Jus16: implicated, TAS (l11Jus16) PMID:20511334
- Nr1d2 (nuclear receptor subfamily 1, group D, member 2): implicated, TAS (Nr1d2<tm1Dgen>) PMID:27058611

Disease: atrioventricular septal defect
A congenital heart septal defect characterized by an abnormal or inadequate fusion of the superior and inferior endocardial cushions with the mid portion of the atrial septum and the muscular portion of the ventricular septum, thus allowing extra blood to circulate the lungs.
Identifier: DOID:0050651
Synonyms: Atrioventricular Canal Defect; AVCD; AVC defect; AVSD; ECD; endocardial cushion defect
Parent terms: is a ventricular septal defect; is a atrial heart septal defect
